Organism: Homo sapiens
Source: Harmonizome dataset TargetScan Predicted Nonconserved microRNA Targets
Set type: microRNA
Association: target gene-microRNA associations predicted using nonconserved miRNA seed sequences
Measurement: association by computational motif search

Genes (415):
MSR1 DISC1 NKAP FNDC9 SPATS2 ST8SIA4 ZNF689 APOH RPL36A HSDL2 PPM1D GPD1L STPG4 LMNB2 CDK1 KIR3DS1 DLAT HSPA8 APP CLRN1 PSMA4 PHF11 SETBP1 INHBA CST9L
FAM8A1 IL6ST IRX5 PCP4 LRRC61 BID FDFT1 ECHDC3 LINC03042 KLHL4 LATS2 RAB6D TIFAB CAMK2D EDN1 TPT1 IL31RA CLK2 GIMAP4 PARG ZNF398 IKBIP CNST LDB2 PIP5K1B
PPP1R26 NFASC ZNF483 GPR88 RPRD1A LIX1 ANKRD13C PTCHD4 ZKSCAN1 GLMP GALNT16 CRB1 TEKT4P2 REEP3 PDCD1 ACLY SKAP1 GTPBP6 STK32A TRIB3 EVL AK9 ABHD6 TMEM233 DCLK3
MIER1 FGB CSRNP3 ALDH9A1 LRRC10 GIPR TMEM254 ARHGEF40 TMEM106C ATP11A BTBD6 CNIH3 MOB3B SH3TC2 SLC10A7 CHRNB2 FAM169A MXRA7 NHERF2 PABPC5 KMT5B POTEM PELO VPS28 IRX2
GAPT TET1 PBLD MAN2B2 AK2 RAG1 SYT17 FAM228A PABPC4L ADAMTSL1 MTRF1 SNX31 CISD3 FNDC7 SIX3 AKT2 SACM1L PDLIM2 LHFPL5 FLYWCH1 LRRTM2 ENAM SRI ATP9A GCFC2
PIGV ENSA AKAP6 HSPBP1 RAP1GDS1 TFR2 TKFC ACOT9 PRKN DGKQ IL17RA XKR7 GALK2 NCS1 PPME1 ZNF185 GNAT1 AKR1D1 TPM4 SLC25A6 CALN1 ADGRA1 ZNF513 MOB3C ZNF843
CNGB1 SLC13A5 BAG5 HOXB9 SLC25A35 GAS2L2 FNDC1 NUTM2D ST3GAL1 FAM110B TIMP2 ZNF19 LTA ARB2A SBF2 PLEKHG2 RBMS2 SESTD1 FCN2 DR1 ZAP70 SYT13 ZNF211 MICU1 LANCL2
PLEKHA6 ACTB SHISA9 ZFYVE9 RABIF SLC22A12 SYS1 PIR ARHGAP1 KIF1B SLC25A21 C17orf78 KCNMA1 TP53RK NHSL1 STAG3 NEK8 GSG1 RND1 HECTD2 MKRN3 GJD3 FBXO30 ZMIZ2 RFWD3
CD24 PPP1R2 DPH6 GATA5 POLM CHST1 ZFR LTAP1 PARD3 SRPRB ZMYM2 PELI1 NCAM1 PPM1A SLTM LMO2 CYP2S1 ARHGEF17 CA3 MARCHF6 MDFIC ADAM11 WBP2NL ARHGAP30 LINGO4
POLE NPM3 ZIK1 LMAN1 CBY1 FBXL14 XRRA1 VPS37D RUBCNL PNPLA8 HDAC7 ADARB1 BHLHE41 LEP NSD3 SIRAL1 BAIAP2L1 MIER2 NUP43 GPA33 MAP7D2 VCF2 DHCR24 TNFRSF10C DUSP10
LAMC3 ZNF610 PPIL2 E2F7 ZNF71 NUBP2 CXCL14 NR1I2 PIK3CA RAB40C SPG11 ELP6 MX2 IQGAP2 TWF1 COL4A6 ASXL3 ZNF34 TPD52L2 NUP188 PTPA CTSE RRP7A SLC25A29 AXIN2
ABHD14B HDGF RNF212 EED CADPS TRPS1 ARL5A ATRX RBM27 LLGL1 TRAF3IP2 PCGF3 ZNF697 KRTAP5-6 MRTO4 BCKDK RGR ELFN1 P2RY1 DPY19L4 BCL7B PRICKLE1 CASP8 ERAP1 PLCB1
SYNPO2 IRAG1 PDP2 FDXACB1 BNC1 AFDN STK26 TRIM6 TMEM185B ATP2B3 IFNA21 NFKBIA WNK3 KLHL42 CHN2 MARCHF3 ZNF547 KIF6 PTGER3 DPAGT1 GOSR2 SIGLEC9 PNMA1 TES CLSTN2
ZNF627 SPTLC2 ELL2 PRKX POLR1F ELN TBC1D4 NUDT19 SPIN3 TRAF6 PSME4 DEPP1 PALD1 GABRA3 LPP ANKIB1 OOSP2 PILRB CHURC1-FNTB CCL11 DCANP1 MAB21L1 HROB FNTB FOXQ1
PATE4 NSF ZNF594 PKHD1 L3MBTL4 CFAP418 MET GOLGA7 MLLT1 JMJD8 TRPM6 TRIM9 MYLK3 PHOSPHO2-KLHL23 KLHL12 PDE4D KLHL23 FUT4 FOXN1 ABHD2 FANCD2OS SPARC ZNF133 ANKH MS4A2
UBASH3B TRIM62 MFAP3 H3-3B VAMP4 TAMALIN ODF2L LRCH1 SLC25A44 OR10J1 SNTB2 OSBPL5 BTN1A1 AGAP2 MYH11 MS4A15 ATAD2B TOR1A RGPD1 CRP DNASE1L1 FUT9 HS6ST2 SLC12A8 OSBPL6
IL13RA1 SV2B ALOX5 NR3C2 FBXW2 ARFIP1 ALOX15 C3orf70 UBL3 PPP5D1P RPTN ADAP1 PPP2R1B SPATA13 HDX

Gene set: hsa-miR-3911
Link: http://www.targetscan.org/cgi-bin/targetscan/vert_70/targetscan.cgi?mirg=hsa-miR-3911
